Organism: Mus musculus
Source: singleCellBase
Tissue: Blood

Markers, PMID 29311656 (3):
- H19 (H19, imprinted maternally expressed transcript)
- Trh (thyrotropin releasing hormone)
- Ca4 (carbonic anhydrase 4)

Markers, PMID 29311656 (4):
Epcam, Foxa1, Foxa2, Sox17

Markers, PMID 33054971 (1):
Sox17

Cell type: Endoderm cells, Blood
Subtypes: Early endoderm cells
Papers: Defining murine organogenesis at single-cell resolution reveals a role for the leukotriene pathway in regulating blood progenitor formation | GATA6 mutations in hiPSCs inform mechanisms for maldevelopment of the heart, pancreas, and diaphragm
